# Serositis

Organism: Homo sapiens
Source: Rat Genome Database disease ontology annotations
Evidence codes: IAGP association of genotype and phenotype

Inflammation of a serous membrane.

Genes annotated directly (2):
- CRP (C-reactive protein): IAGP PMID:17596285
- IL1RN (interleukin 1 receptor antagonist): susceptibility, IAGP PMID:17596285

Identifier: DOID:9002847
Synonyms: Serositides
Parent terms: is a Inflammation
